Organism: Caenorhabditis elegans
Source: WormEnrichr library GO Molecular Function AutoRIF Predicted zscore
Set type: genes predicted for the term from their co-expression with genes already linked to it

Genes (200):
adm-2, aex-3, amt-3, B0546.3, bug-1, C03H5.6, C24A8.6, C29H12.6, cab-1, cah-6, camt-1, ccb-1, cdka-1, cest-19, cfi-1, cha-1, ckr-2, clp-4, cls-3, cmk-1, cpna-5, daf-1, daf-19, daf-3, daf-5,
dgk-1, dgk-3, DH11.5, dip-2, dkf-2, dmsr-6, dmsr-8, dop-5, dop-6, dpy-21, eat-4, egl-10, egl-2, egl-21, egl-27, egl-8, ehs-1, F10E7.9, F19C6.3, F20D6.8, F21D12.3, F26F12.3, F28C1.3, F28E10.1, F53C3.5,
F53C3.6, F54C8.6, F54C9.7, fbxa-152, fbxa-24, fmil-1, frm-7, frm-8, frpr-19, gar-2, gbb-1, gcy-19, glb-25, glc-3, gpa-7, gpb-1, gpcp-1, grk-1, grk-2, H10E21.5, hda-4, ida-1, ilcr-1, ipla-2, jac-1,
jip-1, jnk-1, K05F1.6, K09F5.6, K10C3.4, klc-2, ldb-1, let-526, lgc-39, lgc-46, lin-14, lin-59, lst-6, M02E1.1, M03C11.1, madd-2, magi-1, mapk-15, marc-5, mfsd-6, mgl-2, mgl-3, mig-38, miz-1, mpz-1,
nca-2, ncx-4, ndrr-2, nep-11, nep-26, nhl-3, nhr-1, nhr-4, nhr-6, nhr-88, nlp-8, nlr-1, nog-1, nrsn-1, nrx-1, olrn-1, osm-3, pac-1, pde-3, pdfr-1, pghm-1, pkc-1, plc-1, pll-1, plx-2,
pqn-41, prhg-1, ptl-1, ptp-3, qui-1, R04E5.8, R10F2.5, rab-3, rbc-1, rbf-1, rga-6, rgs-1, rgs-6, rig-1, rimb-1, rpi-2, rrf-2, scrm-1, seb-3, siah-1, sipa-1, sma-9, snt-3, snx-27, spc-1,
sul-2, sulp-1, syd-1, T04C9.1, T12A7.2, T28B11.1, T28D6.5, tax-6, tba-5, tbc-8, toca-1, toe-4, tpa-1, trk-1, trp-2, twk-2, ubc-8, unc-1, unc-10, unc-103, unc-14, unc-16, unc-18, unc-2, unc-26,
unc-33, unc-34, unc-41, unc-51, unc-53, unc-7, unc-70, unc-73, unc-79, unc-9, vab-1, vhp-1, W05H12.1, W06H8.6, wdfy-3, Y39G10AR.11, Y43F8C.3, Y50D7A.8, Y54G2A.26, Y97E10AR.1, zag-1, ZC443.3, zfh-2, zfp-1, zig-5

Gene set: phosphatidylinositol-3-phosphate binding (GO:0032266)
